TIGD2 (tigger transposable element derived 2)
Homo sapiens, ChEA3 tissue library, all tissues

Content: genes co-expressed with the factor in samples of this tissue

Co-expressed genes (300):
DNTT RAG1 RFPL4A DNASE1L3 RAG2 RFPL4AL1 XCR1 RP11-198M15.1 TRGV5P TP53INP1 CLEC9A LCN6 BACH2 GALNT7 TOP2B HLA-DQA2 CPVL BTF3P13 CD79B PRMT1P1 TBX22 CCDC121 RP11-451O13.1 TRIM64B MYL6P3
IGHV5-78 BTLA ADORA3 GCNT7 ABHD13 ODC1 NAPSB GAB1 STK24P1 AC104978.1 TUBB4BP7 PSMC1P7 DRD3 HLA-DPA1 AC069282.6 RPA4 RTCA CTD-2325A15.3 NME8 ZNF391 TSLIG2 SRSF10P1 ARL5A CTBP2P6 RP11-548K23.11
KIF16B YBX3P1 MYL6BP1 C1orf54 SLC25A52 AC092106.1 RP11-12J10.3 SLC25A20 DIMT1 VNN1 HNRNPA1P65 IFT70B TARBP1 CTD-2518G19.1 RPL21P103 TRDMT1 RPS20P15 C1orf162 CDK6 SOCS5 CCT8 RHEBP2 ROCK2 XXBAC-BPG181M17.5 RAP1B
EIF2AK3 HSP90B3P RP11-57G10.1 STT3B LSM3P3 RP11-507K12.1 RPL29P24 SNRPD2P1 GPX6 RP11-707G14.8 EEF1A1P31 RP3-425P12.4 RFX7 RP11-522B15.6 UBR1 RPS10P27 PTTG2 CTD-2014B16.2 CSGALNACT1 RP11-404O13.4 PAPOLA RP11-40H20.5 WASHC4 AC138517.4 SLC25A24
USO1 CHRFAM7A AC094019.4 UMODL1 AFG2B POLR1D NRIP1 HDAC9 CIBAR1P1 ARPC3P5 ZCCHC3 RP11-43F13.1 PIGN NUDT21 SLC25A46 DPH5 PLGLA BP-21264C1.1 RPS26P8 RNMT CTPS2 EEF1B2P7 CCT4 PAWR TMEM69
IGHEP2 TMED5 CTD-2331H12.8 VAMP7 FAF1 RPL35AP32 RP11-576N17.3 C14orf119 PIK3AP1 CTD-2224J9.8 MME AOX2P RP11-548K12.6 PPP1R26P1 RP11-6L6.2 RPS4XP19 OARD1 SPINK2 RP11-73M18.2 HMGB1P31 NFYB TMEM123 CBX3 PMS2P10 RP11-536C10.1
RANBP9 USP46 RP11-350O14.18 WNT1 RP11-564D11.3 LRPPRC LHX3 POLK OTULINL CPLANE2 OSBPL3 UBE2D3 NUP88 ANKRD36BP1 LRRIQ4 BNIP3P42 PAXBP1 TPTE2 RP11-516A11.1 RP11-1217F2.1 ADAM10 XBP1P1 BRI3BPP1 TGIF1 RP11-420K14.6
RP11-685B14.1 MRPS30 AC009133.23 C21orf91 DEPDC7 RP11-717K11.2 CD2AP NAA50 FH FAM229A SMC5 USP1 CYP2U1 TNFRSF10B DUSP8P5 CAPRIN1 UQCRFS1 HPRT1 HNRNPA1P64 KDELR2 RP11-157F20.1 PATL1 KITLG PSPC1 TMEM167B
SUMO2P1 SASS6 DENND1B GAPT PACC1 ZFAT LACC1 AC007679.1 ZNF418 MCAT FOXD4 NBPF17P RP11-959F10.5 LDLRAD4 NT5DC1 CNOT8 PSMC1P2 CTC-232H10.1 PNLDC1 BTBD7 RP11-974F13.1 MAN1A1 PLEKHF2 SLC30A5 DESI2
RP11-296O14.2 C6orf120 FARSB SNX4 SCRN3 YBX1P2 AC006028.11 EIF4A1 RPL21P2 ABCB6 YTHDC2 NPM1P6 NR2C2 LEAP2 WDFY1 AC139143.2 MARCHF7 FNBP4 USP15 CITED2 RTN4IP1 TRBVB BPNT2 SF3A3 MYB
ATP11B RPL17P40 DNM1L GOLPH3 BTAF1 COP1 RP11-56B16.1 CCZ1 MMADHC PDF UCHL3 H3-7 TBC1D15 MAP1LC3B NPM1P33 RP11-549L6.2 PPP1CC HLA-DPB1 CLNS1A SCMH1 RBM12 RP11-576C2.1 ETAA1 VN1R42P CCDC6
SWT1 ZNF736 TBX19 FANCM AC226119.4 MYL12BP1 RPL9P8 IGLL1 MTCO1P15 RPS17P5 RBM15 HSDL1 VPREB3 RP11-569A2.2 RP1-145M24.1 MYL12AP1 ZNF627 RB1CC1 PGM2 RP11-724O16.1 EEF1B2 SESN2 DMGDH FTCD SLC38A2
